Organism: Homo sapiens
Source: Rat Genome Database disease ontology annotations
Evidence codes: EXP inferred from experiment; IAGP association of genotype and phenotype

Genes annotated directly (1):
- FANCI: EXP from CTD; IAGP from ClinVar; IAGP from OMIM; 12 more

Disease: Fanconi anemia complementation group I
A Fanconi anemia that has material basis in homozygous or compound heterozygous mutation in the FANCI gene on chromosome 15q26.
Identifier: DOID:0111091
Synonyms: FANCI; FANCI-related disorder
Parent terms: is a autosomal recessive disease; is a Fanconi anemia
